GO term: tRNA (adenine(58)-N1)-methyltransferase activity
Species: Xenopus tropicalis
Database: Gene Ontology annotations
Description: Catalysis of the reaction: adenosine(58) in tRNA + S-adenosyl-L-methionine = H+ + N(1)-methyladenosine(58) in tRNA + S-adenosyl-L-homocysteine.
Identifier: GO:0160107
Synonyms: tRNA (adenine(58)-N(1))-methyltransferase activity; tRNA (m(1)A(58)) methyltransferase; tRNA m(1)A(58) methyltransferase
Parent terms: is a tRNA (adenine) methyltransferase activity
Aspect: molecular function
Evidence codes: IBA biological aspect of ancestor; IEA electronic annotation

Genes annotated directly (2):
- trmt61a (tRNA methyltransferase 61A): enables, IEA; IBA
- trmt61b (tRNA methyltransferase 61B): enables, IEA; IBA
